# regulation of actin filament depolymerization

Organism: Sus scrofa
Source: Gene Ontology annotations
Aspect: biological process
Evidence codes: IEA electronic annotation

Any process that modulates the frequency, rate or extent of the disassembly of actin filaments by the removal of actin monomers from a filament.

Genes annotated directly (1):
- SH3BP1 (SH3 domain binding protein 1): involved in, IEA

Further genes annotated to more specific terms (36):
- CAPZA2 (capping actin protein of muscle Z-line subunit alpha 2)
- PLEK (pleckstrin)
- SPTBN2 (spectrin beta, non-erythrocytic 2)
- TWF2 (twinfilin actin binding protein 2)
- CRACD (capping protein inhibiting regulator of actin dynamics)
- LIMA1 (LIM domain and actin binding 1)
- CAPZA3 (capping actin protein of muscle Z-line subunit alpha 3)
- VILL (villin like)
- TMOD3 (tropomodulin 3)
- VIL1 (villin 1)
- F2RL1 (F2R like trypsin receptor 1)
- SVIL (supervillin)
- CARMIL1 (capping protein regulator and myosin 1 linker 1)
- FLII (FLII actin remodeling protein)
- SPTBN1 (spectrin beta, non-erythrocytic 1)
- GSN (gelsolin)
- LMOD1 (leiomodin 1)
- LMOD2 (leiomodin 2)
- PDXP (pyridoxal phosphatase)
- TMOD2 (tropomodulin 2)
- CFL2 (cofilin 2)
- TMOD1 (tropomodulin 1)
- FRMD4B (FERM domain containing 4B)
- CAPZB (capping actin protein of muscle Z-line subunit beta)
- SCIN (scinderin)
- PLEKHH2 (pleckstrin homology, MyTH4 and FERM domain containing H2)
- CAPZA1 (capping actin protein of muscle Z-line subunit alpha 1)
- SPTB (spectrin beta, erythrocytic)
- CAPG (capping actin protein, gelsolin like)
- ADD2 (adducin 2)
- TMOD4 (tropomodulin 4)
- ADD1 (adducin 1)
- AVIL (advillin)
- MTPN (myotrophin)
- DSTN (destrin, actin depolymerizing factor)
- EPS8 (EGFR pathway substrate 8, signaling adaptor)

Identifier: GO:0030834
Synonyms: regulation of actin depolymerization
Parent terms: is a regulation of actin polymerization or depolymerization; is a regulation of protein depolymerization
Regulates: regulates actin filament depolymerization
Child terms with annotated genes: negative regulation of actin filament depolymerization (28); positive regulation of actin filament depolymerization (8); regulation of barbed-end actin filament capping (3)
